Cell type: Proliferative cell, Breast, Breast Cancer
Species: Homo sapiens
Database: CellMarker 2.0
Papers: A single-cell and spatially resolved atlas of human breast cancers. Nature genetics 2021 (PMID 34493872)
Tissue: Breast
Condition: Breast Cancer

Marker genes (1):
- MKI67 (marker of proliferation Ki-67): experiment (PMID 34493872)
